# beta-adrenergic receptor kinase activity

Organism: Gallus gallus
Source: Gene Ontology annotations
Aspect: molecular function
Evidence codes: IEA electronic annotation

Catalysis of the reaction: [beta-adrenergic receptor] + ATP = [beta-adrenergic receptor]-phosphate + ADP + H+.

Genes annotated directly: enables, IEA (4):
GRK6, GRK5, MYO18B, GRK2

Identifier: GO:0047696
Parent terms: is a protein kinase activity
